GO term: negative regulation of T-helper 2 cell cytokine production
Species: Mus musculus
Database: Gene Ontology annotations
Description: Any process that stops, prevents or reduces the frequency, rate or extent of T-helper 2 cell cytokine production.
Identifier: GO:2000552
Synonyms: negative regulation of Th2 cell cytokine production
Parent terms: is a negative regulation of T cell cytokine production; is a negative regulation of type 2 immune response; is a regulation of T-helper 2 cell cytokine production
Regulates: negatively regulates T-helper 2 cell cytokine production
Aspect: biological process
Evidence codes: IDA direct assay; IMP mutant phenotype; ISO sequence orthology

Genes annotated directly (3):
- Ifnb1 (interferon beta 1, fibroblast): involved in, ISO
- Arg1 (arginase, liver): involved in, IMP PMID:19360123
- Tbx21 (T-box 21): involved in, IDA PMID:10761931; IMP PMID:23616576
